mRNA 3'-UTR AU-rich region binding
Homo sapiens, miEAA, miRPathDB GO Molecular function mature

microRNAs (12):
- hsa-miR-1277-5p
- hsa-miR-1299
- hsa-miR-27a-3p
- hsa-miR-27b-3p
- hsa-miR-3141
- hsa-miR-4282
- hsa-miR-4768-5p
- hsa-miR-548a-3p
- hsa-miR-6731-5p
- hsa-miR-6809-3p
- hsa-miR-6833-3p
- hsa-miR-8085
